# multiple epiphyseal dysplasia 6

Organism: Homo sapiens
Source: Rat Genome Database disease ontology annotations
Evidence codes: IAGP association of genotype and phenotype

A multiple epiphyseal dysplasia due to collagen 9 anomaly that has material basis in heterozygous mutation in the COL9A1 gene on chromosome 6p13.

Genes annotated directly (1):
- COL9A1 (collagen type IX alpha 1 chain): IAGP from ClinVar; IAGP from OMIM; IAGP from ClinVar PMID:11308397; 7 more

Identifier: DOID:0070301
Synonyms: EDM6
Parent terms: is a autosomal dominant disease; is a multiple epiphyseal dysplasia due to collagen 9 anomaly
